GO0045294 alpha catenin binding
Mus musculus, miEAA, miRWalk GO mature

microRNAs (6):
mmu-miR-125b-5p, mmu-miR-17-5p, mmu-miR-200a-3p, mmu-miR-324-3p, mmu-miR-541-5p, mmu-miR-9-5p
